Structure: retrocerebral complex
Species: Drosophila melanogaster
Database: Alliance of Genome Resources curated wild-type expression
Description: The endocrine complex which consists of the corpus cardiacum and corpus allatum (Hartenstein, 2006; Lee et al., 2008).
Identifier: FBbt:00001718
Synonyms: CC-CA; retrocerebral neuroendocrine complex
Parent terms: is a cell cluster organ; part of ring gland
Child terms with annotated genes: corpus cardiacum (70); corpus allatum (59); adult retrocerebral complex (9); larval retrocerebral complex (71)

Genes expressed here (3):
- ITP (Ion transport peptide): (adult stage, immunohistochemistry) PMID:18418898
- ATP7 (ATP7): (third instar larval stage, in situ reporter) PMID:22981378
- Akh (Adipokinetic hormone): (third instar larval stage, immunohistochemistry) PMID:22981378

Further genes annotated to more specific terms (116):
- Ac76E (Adenylyl cyclase 76E)
- Agpat3 (1-Acylglycerol-3-phosphate O-acyltransferase 3)
- amon (amontillado)
- AstA-R2 (Allatostatin A receptor 2)
- Atet (ABC transporter expressed in trachea)
- Atf3 (Activating transcription factor 3)
- Bacc (Bacchus)
- bond (james bond)
- Burs (Bursicon)
- CadN (Cadherin-N)
- Calr (Calreticulin)
- Cam (Calmodulin)
- CG10286 (uncharacterized protein)
- CG10479 (uncharacterized protein)
- CG10527 (uncharacterized protein)
- CG11437 (uncharacterized protein)
- CG11723 (uncharacterized protein)
- CG12814 (uncharacterized protein)
- CG13186 (uncharacterized protein)
- CG14253 (uncharacterized protein)
- CG18473 (uncharacterized protein)
- CG4968 (uncharacterized protein)
- CG5532 (uncharacterized protein)
- CG7900 (uncharacterized protein)
- CG8888 (uncharacterized protein)
- CG9184 (uncharacterized protein)
- CR43276 (pseudo)
- Crz (Corazonin)
- Cyp6g2 (Cytochrome P450 6g2)
- Cyp6t3 (Cytochrome P450 6t3)
- Cyt-b5 (Cytochrome b5)
- Ddc (Dopa decarboxylase)
- dimm (dimmed)
- Dop1R1 (Dopamine 1-like receptor 1)
- Dop2R (Dopamine 2-like receptor)
- Drat (Death resistor Adh domain containing target)
- drd (drop dead)
- eIF4EHP (eukaryotic translation initiation factor 4E homologous protein)
- Eip75B (Ecdysone-induced protein 75B)
- esg (escargot)
- ex (expanded)
- Fas2 (Fasciclin 2)
- Fmo-2 (Flavin-containing monooxygenase 2)
- fus (fusilli)
- Gagr (Gag-related)
- gce (germ cell-expressed bHLH-PAS)
- gl (glass)
- Gprk2 (G protein-coupled receptor kinase 2)
- GrlHz (Gustatory receptor-like Holozoa)
- Herp (Homocysteine-induced endoplasmic reticulum protein)
- Hmbs (Hydroxymethylbilane synthase)
- Hmgcr (HMG Coenzyme A reductase)
- hng3 (hinge3)
- Hr51 (Hormone receptor 51)
- Ilp5 (Insulin-like peptide 5)
- ImpE2 (Ecdysone-inducible gene E2)
- INPP5E (Inositol polyphosphate 5-phosphatase E)
- InR (Insulin-like receptor)
- Ipp (Inositol polyphosphate 1-phosphatase)
- Irk1 (Inwardly rectifying potassium channel 1)
- jdp (jdp)
- jhamt (juvenile hormone acid methyltransferase)
- kn (knot)
- Ldsdh1 (Lipid droplet subset dehydrogenase 1)
- Lk (Leucokinin)
- Lk6 (Lk6 kinase)
- lncRNA:CR43857 (long non-coding RNA:CR43857)
- lncRNA:Hsromega (Heat shock RNA omega)
- lola (longitudinals lacking)
- Lsd-1 (Lipid storage droplet-1)
- Lst (Limostatin)
- Meltrin (meltrin)
- Met (Methoprene-tolerant)
- milt (milton)
- Mob2 (Mob2)
- mrt (martik)
- MSBP (membrane steroid binding protein)
- Myc (Myc)
- Nak (Numb-associated kinase)
- Nap1 (Nucleosome assembly protein 1)
- NK7.1 (NK7.1)
- Nos (Nitric oxide synthase)
- Pbgs (Porphobilinogen synthase)
- Phm (Peptidylglycine-alpha-hydroxylating monooxygenase)
- phtm (phantom)
- PICK1 (Protein interacting with C kinase 1)
- Pkg21D (Protein kinase, cGMP-dependent at 21D)
- Plc21C (Phospholipase C at 21C)
- Proc (Proctolin)
- Prx2 (Peroxiredoxin 2)
- Ptip (PAX transcription activation domain interacting protein)
- Rbp6 (RNA-binding protein 6)
- rdog (red dog mine)
- Reg-5 (Rhythmically expressed gene 5)
- retn (retained)
- Rho1 (Rho1)
- SCaMC (Short Calcium-binding Mitochondrial Carrier)
- Sdc (Syndecan)
- Sirup (Starvation-upregulated protein)
- sNPF (short neuropeptide F precursor)
- spen (split ends)
- spir (spire)
- spri (sprint)
- SREBP (Sterol regulatory element binding protein)
- Start1 (Start1)
- Sur (Sulfonylurea receptor)
- svp (seven up)
- svr (silver)
- Tep2 (Thioester-containing protein 2)
- tim (timeless)
- tok (tolkin)
- Treh (Trehalase)
- trp (transient receptor potential)
- tsl (torso-like)
- vkg (viking)
- wun (wunen)
